Phenotype: Warfarin-induced skin necrosis
Species: Homo sapiens
Database: Human Phenotype Ontology gene annotations
Identifier: HP:0001038
Parent terms: is a Dermatological manifestations of systemic disorders

Genes with this phenotype in their diseases (2):
- PROC (protein C, inactivator of coagulation factors Va and VIIIa): thrombophilia due to protein C deficiency, autosomal dominant (OMIM:176860); Severe hereditary thrombophilia due to congenital protein C deficiency (ORPHA:745, occasional)
- PROS1 (protein S): thrombophilia due to protein S deficiency, autosomal dominant (OMIM:612336)
